Signaling events mediated by PTP1B
Mus musculus, NCI-Nature Pathway Interaction Database, Enrichment Map gene sets

Note: members projected from human orthologs

Genes (52):
- Fgr (FGR proto-oncogene, Src family tyrosine kinase)
- Insr (insulin receptor)
- Fcgr3 (Fc receptor, IgG, low affinity III)
- Txn1 (thioredoxin 1)
- Egf (epidermal growth factor)
- Lyn (Lyn proto-oncogene, Src family tyrosine kinase)
- Ptpn1 (protein tyrosine phosphatase, non-receptor type 1)
- Pik3r1 (phosphoinositide-3-kinase regulatory subunit 1)
- Yes1 (YES proto-oncogene 1, Src family tyrosine kinase)
- Rhoa (ras homolog family member A)
- Lck (lck proto-oncogene, Src family tyrosine kinase)
- Bcar1 (breast cancer anti-estrogen resistance 1)
- Pdgfb (platelet derived growth factor subunit B)
- Tyk2 (tyrosine kinase 2)
- Stat5b (signal transducer and activator of transcription 5B)
- Trpv6 (transient receptor potential cation channel, subfamily V, member 6)
- Fer (FER tyrosine kinase)
- Lat (linker for activation of T cells)
- Lepr (leptin receptor)
- Ins2 (insulin II)
- Pik3ca (phosphatidylinositol-4,5-bisphosphate 3-kinase catalytic subunit alpha)
- Csk (c-src tyrosine kinase)
- Ybx1 (Y box protein 1)
- Crk (Crk proto-oncogene, adaptor protein)
- Stat5a (signal transducer and activator of transcription 5A)
- Csn2 (casein beta)
- Cav1 (caveolin 1, caveolae protein)
- Prlr (prolactin receptor)
- Akt1 (Akt serine/threonine kinase 1)
- Shc1 (src homology 2 domain-containing transforming protein C1)
- Lep (leptin)
- Egfr (epidermal growth factor receptor)
- Hck (Hck proto-oncogene, Src family tyrosine kinase)
- Fyn (Fyn proto-oncogene, Src family tyrosine kinase)
- Csf1r (colony stimulating factor 1 receptor)
- Src (src proto-oncogene, non-receptor tyrosine kinase)
- Capn1 (calpain 1)
- Itgb3 (integrin beta 3)
- Grb2 (growth factor receptor bound protein 2)
- Nox4 (NADPH oxidase 4)
- Pdgfrb (platelet derived growth factor receptor, beta polypeptide)
- Csf1 (colony stimulating factor 1 (macrophage))
- Socs3 (suppressor of cytokine signaling 3)
- Blk (Blk proto-oncogene, Src family tyrosine kinase)
- Prl (prolactin)
- Jak2 (Janus kinase 2)
- Spry2 (sprouty RTK signaling antagonist 2)
- Itga2b (integrin alpha 2b)
- Irs1 (insulin receptor substrate 1)
- Stat3 (signal transducer and activator of transcription 3)
- Cdh2 (cadherin 2)
- Dok1 (docking protein 1)
